Gene list: phagocytic vesicle (GO:0045335)
Species: Caenorhabditis elegans
Database: WormEnrichr library GO Cellular Component GeneRIF Predicted zscore
Set type: genes predicted for the term from their co-expression with genes already linked to it

Genes (200):
dgk-4 lst-4 lst-6 egl-27 bath-44 rin-1 ppm-1.A rict-1 clk-2 nfx-1 pup-2 ttc-17 let-526 F36D4.5 hum-1 B0546.3 nte-1 M04F3.5 lin-36 M106.2 attf-3 C33A11.2 gsp-2 Y34D9A.7 M01E5.3
abi-1 T23B12.6 plin-1 zfp-1 fzr-1 cdk-12 tbc-1 T28B11.1 sqv-5 supr-1 tbc-20 zipt-11 F56C9.10 T11G6.5 let-765 dip-2 lmbr-1 drap-1 phac-1 ZK688.5 lem-3 gei-17 ced-9 unc-34 cyk-1
mnk-1 W04A8.6 ulp-4 plp-1 tres-1 gras-1 F58G1.2 C32D5.10 mex-5 K10C3.4 pie-1 K03H1.11 ipla-6 rsks-1 rskn-1 trpp-9 unc-40 ccz-1 F53C11.5 vps-32.1 rabx-5 sel-11 pis-1 him-1 F28C1.3
xpo-1 sinh-1 scpr-1 tbc-14 W07E11.1 plx-1 jmjd-2 pfn-1 par-3 fnip-2 ssl-1 F45F2.10 ipla-2 allo-1 fcho-1 R04E5.8 wdr-5.3 lem-2 mask-1 nhr-274 scav-2 Y32H12A.7 sel-5 spk-1 mig-38
suco-1 tol-1 pho-5 btbd-10 rig-4 rbc-2 skn-1 C01F1.6 meg-1 K09E3.7 pqn-20 cpt-1 ikke-1 D2096.12 unc-71 zyg-9 kin-4 lat-1 maco-1 snf-6 Y50D4C.6 ing-3 C09H10.5 pod-1 mtm-3
mtm-6 hecd-1 zyg-11 car-1 vps-15 tex-2 met-2 M01B12.4 zer-1 arx-2 nhr-20 ztf-8 ippk-1 ced-5 F58B3.6 gldi-3 apc-17 cdc-42 sur-2 sup-17 dhhc-8 gldi-2 cyld-1 C04B4.2 C50B6.3
dagl-2 tam-1 hxk-1 vps-11 prom-1 spn-4 pos-1 ehbp-1 aka-1 F41H10.3 tsct-2 slfl-5 ric-7 daf-18 apr-1 ppm-1.D num-1 wnk-1 atf-7 pqn-59 daf-1 vab-1 lin-45 rrf-2 scrm-1
phka-1 hrdl-1 aap-1 M03C11.3 nyn-2 let-711 mbk-2 npp-14 chin-1 unc-26 ptc-1 Y50D7A.8 osta-3 B0511.12 algn-9 hmp-2 haps-1 npp-7 adm-2 F13B12.6 set-16 nhl-2 csk-1 nhr-243 crml-1
